Organism: Homo sapiens
Source: Gene Ontology annotations
Aspect: molecular function
Evidence codes: EXP inferred from experiment; IBA biological aspect of ancestor; IDA direct assay; IEA electronic annotation; TAS traceable author statement

Genes annotated directly (1):
- GPI: enables, EXP PMID:13538944; IDA PMID:28803808; TAS; IEA; 1 more

GO term: glucose-6-phosphate isomerase activity
Catalysis of the reaction: alpha-D-glucose 6-phosphate = beta-D-fructose 6-phosphate.
Identifier: GO:0004347
Parent terms: is a intramolecular oxidoreductase activity, interconverting aldoses and ketoses
